Organism: Drosophila melanogaster
Source: FlyEnrichr library GO Biological Process GeneRIF Predicted zscore
Set type: genes predicted for the term from their co-expression with genes already linked to it

Genes (9):
asl, BubR1, CoRest, FLASH, Mcm10, pea, polo, polybromo, Ran

Set: chromosome separation (GO:0051304)
